chronic orbital inflammation
Homo sapiens, Harmonizome dataset DISEASES Text-mining Gene-Disease Association Evidence Scores

Set type: disease
Association: gene-disease associations from automated text-mining of biomedical literature
Measurement: association by text-mining

Genes (17):
KNTC1 TNFRSF1B SLC5A8 SST PPT1 TLR3 TSHR TNF HLA-DRB1 TLR2 PRTN3 CTLA4 MUC1 TLR4 CD79A CD34 CRP
